Organism: Homo sapiens
Source: Harmonizome dataset GeneRIF Biological Term Annotations
Set type: biological term
Association: gene-biological term associations from literature-supported statements describing functions of genes
Measurement: association by literature curation

Genes (201):
AAMP ABL1 ACKR3 ADAM17 ADIPOQ ADORA2A ADORA3 AGER AICDA AKT1 ANXA2 APOA1 APOB ATF4 BAK1 BCL2 BCL2L11 BCL6 BDNF BHLHE40 BMP7 BNC2 BRAF BTC CA2
CASP3 CASP7 CASP8 CAV1 CCL2 CCM2 CCR2 CD274 CD36 CD40 CD40LG CD44 CD48 CD58 CD7 CD82 CDK2 CDKN2A CEACAM1 CFTR CNKSR1 CSNK2A1 CTNNB1 CUL4A CXCL8
CXCR4 CYCS DDB2 DHFR DHRS4 DIAPH1 DNASE1L3 DSG1 EGFR EGR1 ERBB2 F10 F2 F2R FADD FCER2 FGD1 FGF21 FLT3 FN1 FOSL2 FRA11F GHRL GNAI3 GNAQ
GP6 GPR132 GPR35 H2AC18 H2AX H2BC26 HCRT HMOX1 HSPA1A HSPA5 HSPB1 HTT ICOSLG IDO1 IFN1@ IGF1 IKBKG IL13 IL15 IL16 IL17A IL1B IL22 IL7 IRAK4
ITGA2B ITGAL ITGB1 ITGB3 JUND KCNH2 KDR KRAS L1CAM LCK LIFR LTBP3 MALAT1 MAOA MAP2K2 MAP3K8 MAPK1 MAPK3 MAPK8 MBL2 MIA MIR27B MMP14 MTFMT MUC5AC
MUC5B MX1 MYCN MYOD1 NEWENTRY NFAT5 NFKB1 NLRP3 NOD2 NOTCH1 NR3C2 NTRK1 P2RX1 PAX8 PDCD1 PDCD1LG2 PIK3CA PKM PLAUR PLCB1 PLD1 PMEL PPARG PRKCA PRKCE
PSMB4 PTEN PTGS2 PTK2 RAC1 RAP1GAP RASA1 RASA3 RASSF1 RBM5 REG3A RIPK1 RNF168 ROCK1 RPSA RTN3 SERPINB9 SERPINE1 SIGLEC9 SLC11A1 SMS SNAI1 SOS1 SP1 SPARC
SPP1 SRCAP STAT1 STK25 TAF9 TARDBP TBX21 TGFBR2 THPO TICAM1 TLR2 TLR3 TLR4 TLR5 TLR9 TNF TNFRSF13B TNFSF13B TP53 UCP2 UNG VCP VPS28 XAGE1B XPC
ZEB1

Gene set: initiated
